# ZNF880 (zinc finger protein 880)

Organism: Homo sapiens
Source: ChEA3 tissue library, heart
Content: genes co-expressed with the factor in samples of this tissue

Co-expressed genes (300):
ZNF470, ZNF615, ZNF549, LONP2, ZBTB1, ZNF829, ZNF304, TTC21B, MCPH1, ZNF44, ZNF17, ZNF529, POLK, ZNF548, ZNF12, ZNF432, ACVR2A, ZNF558, KRIT1, ATF2, AGGF1, SPTY2D1, RAD50, ARFGEF1, ZNF790,
CUL5, CEPT1, THUMPD1, MFAP3, PUS7L, GPATCH2L, THUMPD3, METTL6, LRRC58, MTO1, FAM13A, ZNF546, GNB4, ZNF578, EDRF1, ZNF841, DHX29, PXMP4, DTWD1, ERCC8, UHRF2, ZBTB35, PIK3R4, ZNF776, ERCC6L2,
ERAP1, MIA3, KRABD5, ZNF28, ZNF595, RAB11FIP2, ZNF788P, SLC35A3, USP8, ZNF845, RP11-437B10.1, ZNF211, ZNF559, TRNT1, ZNF836, PEX1, CDC40, ZNF721, WARS2, EIF2AK3, CREB1, SPAG9, ZNF569, MKLN1, ZNF33A,
DIS3L, SMAD5, KAT6B, ZNF780B, SLC25A16, MAP3K2, MORC3, RLF, ZNF268, SLC38A9, CCDC88A, TMF1, HYCC2, AP5M1, MIER3, RBAK, ZNF354C, TMEM33, HAUS2, ZNF283, NSUN3, VPS54, CNOT10, QTMAN, XIAP,
STX17, DNAAF10, BCLAF3, MLH3, SHLD2, ZNF141, ATP11B, ZNF773, ZNF614, ZNF780A, FNIP1, ZNF480, COA7, ZRANB1, FBXW11, ZNF329, ZNF426, ANKFY1, CSNK1A1, HDAC9, ZNF14, WASHC2C, MCM3AP, ZNF75D, ZNF717,
C2orf69, POT1, RRN3P1, NBPF14, UBE2Q2, DNAI4, HECTD1, WRN, AEBP2, CTD-2554C21.2, FBXO25, INO80D, ZNF433, ZNF619, ZNF793, CCT6A3P, ZBTB44, ZNF568, HEATR3, DFFA, SUZ12, TAF1A, RP11-488L18.4, MYO9A, CNTLN,
DLEU1, ZSCAN30, ZNF551, ARK2N, NARS2, MIA2, TRPM7, METTL15, CCNT2, MTERF1, NBPF12, GK, NMNAT1, BIRC6, ARHGAP12, CDKL5, ZNF322, SMC5, ZNF613, ZBTB25, NEK1, SETX, LSM11, PIK3C3, YY1,
SCAF11, USP6NL, STK3, ZNF26, ZNF585B, WDFY3, NBAS, TMEM260, ZDHHC17, NSD3, SRBD1, ANKRD26, SPG11, ZFYVE16, CAPS2, SHQ1, IBTK, ZMYM4, ZNF527, NRIP1, ZNF616, ZNF37BP, UIMC1, GPSM2, LMBR1,
ZNF490, NBN, TTC3P1, WDR89, EML1, SYNJ2BP, FGGY, MCM9, SLC12A6, RPL7L1, ZNF736, HEMK2, AP000347.2, APC, SMIM8, POLR1E, MDM2, ZNF510, EFHC1, ZNF273, ZNF805, CEP170, USP3, PCDHB11, GIGYF2,
ZNF37A, THAP9, PIGB, PHLPP2, PTPRK, ZNF256, ZNF197, DDX19A, STARD13, UBXN7, DYNC1H1, MAGI2, ZBTB3, TTC5, ZNF519, ZNF140, DPY19L2P2, EEF2K, COG3, ANGEL2, ARMCX4, STX6, KCTD18, CAPN7, CCDC171,
TCEANC2, DMXL2, DPY19L4, USP10, NAB1, NPHP3, TRAPPC8, ZNF623, STXBP4, EXD2, KIF13B, ZNF674, AFG1L, NUFIP2, YAP1, ZNF16, ZFP3, ITCH, SNX16, ROCK1, ZNF225, ZNF772, ZNF594, BDP1, FAM151B,
ICE2, FANCC, ATOSA, TPP2, NRP1, ZNF181, BMPR1A, OSGEPL1, PANK1, ZDHHC20, PTPRG, ZNF573, TLN2, MFSD11, LINC02210, IFT38, STAM2, EHBP1, NBPF10, MTMR9, SETMAR, FAM135A, ZNF700, PRR4, NCBP1
